Organism: Homo sapiens
Source: Harmonizome dataset GO Molecular Function Annotations 2025
Set type: molecular function
Association: gene-molecular function associations from curated gene annotations
Measurement: association by literature curation

Genes (7):
P2RX1, P2RX2, P2RX3, P2RX4, P2RX5, P2RX6, P2RX7

Gene list: extracellularly ATP-gated monoatomic cation channel activity
Link: http://amigo.geneontology.org/amigo/term/GO:0004931
